Compound: PKCβ inhibitor 1
Species: Homo sapiens
Database: Probes & Drugs

Targets (7):
- JAK1 (Janus kinase 1): biochemical pActivity 6.11
- JAK2 (Janus kinase 2): biochemical pActivity 5.42
- JAK3 (Janus kinase 3): biochemical pActivity 7.77
- PRKCA (protein kinase C alpha): biochemical pActivity 6.48
- PRKCB (protein kinase C beta): inhibitor; biochemical pActivity 8.3
- PRKCE (protein kinase C epsilon): biochemical pActivity 5.55
- TYK2 (tyrosine kinase 2): biochemical pActivity 5.64
